# TG(24:1(15Z)/22:6(4Z,7Z,10Z,13Z,16Z,19Z)/22:5(4Z,7Z,10Z,13Z,16Z))

Organism: Homo sapiens
Source: Harmonizome dataset HMDB Metabolites of Enzymes
Set type: metabolite
Association: protein-metabolite associations by manual literature curation
Measurement: association by literature curation

Genes (34):
APOA1, APOA4, APOA5, APOB, APOC3, APOE, CD36, CEL, CES1, CETP, CPT1A, CPT1B, CPT2, DGAT1, DGAT2, LIPA, LIPC, LIPE, LIPF, LIPG, LPL, MGLL, MOGAT1, MOGAT2, MOGAT3,
MTTP, P4HB, PLB1, PNLIP, PNLIPRP1, PNLIPRP2, PNPLA3, PNPLA4, SLC27A1

Link: http://www.hmdb.ca/metabolites/HMDB52373
